# renal dysplasia

Organism: Homo sapiens
Source: GenCC gene-disease validity submissions

Genes (1):
- UPK3A (uroplakin 3A): limited (autosomal dominant, Ambry Genetics)

Identifier: MONDO:0019638
